Compound: ALBENDAZOLE
Species: Homo sapiens
Database: DGIdb

Targets (6):
- ATAD5 (ATPase family AAA domain containing 5): DTC
- CYP2J2 (cytochrome P450 family 2 subfamily J member 2): PharmGKB
- TUBB (tubulin beta class I): TTD
- GMNN (geminin DNA replication inhibitor): DTC
- HSPB1 (heat shock protein family B (small) member 1): DTC
- CYP1A2 (cytochrome P450 family 1 subfamily A member 2): DTC, PharmGKB
